# keratan sulfotransferase activity

Organism: Homo sapiens
Source: Gene Ontology annotations
Aspect: molecular function
Evidence codes: EXP inferred from experiment; IBA biological aspect of ancestor; IDA direct assay; IEA electronic annotation; TAS traceable author statement

Catalysis of the reaction: 3'-phosphoadenosine 5'-phosphosulfate + keratan = adenosine 3',5'-bisphosphate + keratan 6'-sulfate.

Genes annotated directly (3):
- CHST6 (carbohydrate sulfotransferase 6): enables, EXP PMID:11278593; IDA PMID:17690104; IEA; IBA
- CHST3 (carbohydrate sulfotransferase 3): enables, EXP PMID:9714738; IEA
- CHST1 (carbohydrate sulfotransferase 1): enables, IDA PMID:17690104; IDA PMID:9405439; IDA (part of keratan sulfate proteoglycan biosynthetic process) PMID:9405439; TAS; 2 more

Shown not to apply (1):
- CHST5 (carbohydrate sulfotransferase 5): contributes to, IDA PMID:11278593

Identifier: GO:0045130
Synonyms: keratan sulfate Gal-6-sulfotransferase activity; keratan sulphotransferase activity
Parent terms: is a proteoglycan sulfotransferase activity
